Set: receptor internalization (GO:0031623)
Species: Drosophila melanogaster
Database: FlyEnrichr library GO Biological Process GeneRIF Predicted zscore
Set type: genes predicted for the term from their co-expression with genes already linked to it

Genes (15):
XNP, Lam, disp, Cyfip, kto, Ge-1, arm, Brf, cnk, pod1, Vang, Src42A, Akap200, CycY, aop
